Organism: Mus musculus
Source: CellMarker 2.0
Tissue: Embryo
Condition: normal

Marker genes (22):
- Accsl (1-aminocyclopropane-1-carboxylate synthase (inactive)-like): single-cell sequencing (PMID 23892778)
- Acvr1b (activin A receptor, type 1B): single-cell sequencing (PMID 23892778)
- Asf1b (anti-silencing function 1B histone chaperone): single-cell sequencing (PMID 23892778)
- Bcl2l10 (Bcl2-like 10): single-cell sequencing (PMID 23892778)
- Blcap (bladder cancer associated protein): single-cell sequencing (PMID 23892778)
- Cdk2ap2 (cyclin dependent kinase 2 associated protein 2): single-cell sequencing (PMID 23892778)
- Ciapin1 (cytokine induced apoptosis inhibitor 1): single-cell sequencing (PMID 23892778)
- Dclk2 (doublecortin-like kinase 2): single-cell sequencing (PMID 23892778)
- Dusp7 (dual specificity phosphatase 7): single-cell sequencing (PMID 23892778)
- H1f8 (H1.8 linker histone): reported as H1foo; single-cell sequencing (PMID 23892778)
- Klf11 (Kruppel-like transcription factor 11): single-cell sequencing (PMID 23892778)
- Klhdc3 (kelch domain containing 3): single-cell sequencing (PMID 23892778)
- Mknk1 (MAP kinase-interacting serine/threonine kinase 1): single-cell sequencing (PMID 23892778)
- Shmt2 (serine hydroxymethyltransferase 2 (mitochondrial)): single-cell sequencing (PMID 23892778)
- Spg21 (SPG21, maspardin): single-cell sequencing (PMID 23892778)
- Stard7 (StAR related lipid transfer domain containing 7): single-cell sequencing (PMID 23892778)
- Tent4a (terminal nucleotidyltransferase 4A): reported as Papd7; single-cell sequencing (PMID 23892778)
- Trafd1 (TRAF type zinc finger domain containing 1): single-cell sequencing (PMID 23892778)
- Troap (trophinin associated protein): single-cell sequencing (PMID 23892778)
- Tubg2 (tubulin, gamma 2): single-cell sequencing (PMID 23892778)
- Zfyve21 (zinc finger, FYVE domain containing 21): single-cell sequencing (PMID 23892778)
- Zswim3 (zinc finger SWIM-type containing 3): single-cell sequencing (PMID 23892778)

Cell type: 1-cell stage cell (Blastomere), Embryo
Cell Ontology: CL:0000353
Papers: Genetic programs in human and mouse early embryos revealed by single-cell RNA sequencing. Nature 2013 (PMID 23892778)
